Compound: CALCIMYCIN
Species: Homo sapiens
Database: DGIdb

Targets (19):
- ATAD5 (ATPase family AAA domain containing 5): DTC
- ATXN2 (ataxin 2): DTC
- CBX1 (chromobox 1): DTC
- DRD1 (dopamine receptor D1): DTC
- EHMT2 (euchromatic histone lysine methyltransferase 2): DTC
- GMNN (geminin DNA replication inhibitor): DTC
- HSP90AA1 (heat shock protein 90 alpha family class A member 1): DTC
- IDH1 (isocitrate dehydrogenase (NADP(+)) 1): DTC
- KAT2A (lysine acetyltransferase 2A): DTC
- KCNH2 (potassium voltage-gated channel subfamily H member 2): DTC
- MAPK1 (mitogen-activated protein kinase 1): DTC
- MAPT (microtubule associated protein tau): DTC
- MTOR (mechanistic target of rapamycin kinase): DTC
- NFE2L2 (NFE2 like bZIP transcription factor 2): DTC
- NPSR1 (neuropeptide S receptor 1): DTC
- RGS4 (regulator of G protein signaling 4): DTC
- SMAD3 (SMAD family member 3): DTC
- VDR (vitamin D receptor): DTC
- XBP1 (X-box binding protein 1): DTC
